LINC02245 (long independently transcribed non-coding RNA 2245)
Homo sapiens, LncTarD

Negatively regulated targets (1):
- MIR29C (microRNA 29c): Osteosarcoma, sponge, cell proliferation(-);cell migration(-); PMID 31999493
